# regulation of autophagosome maturation

Organism: Homo sapiens
Source: Gene Ontology annotations
Aspect: biological process
Evidence codes: IBA biological aspect of ancestor; IEA electronic annotation; IMP mutant phenotype; ISS sequence or structural similarity

Any process that modulates the frequency, rate or extent of autophagosome maturation.

Genes annotated directly (6):
- ATG12 (autophagy related 12): involved in, IMP PMID:22342342
- CLEC16A (C-type lectin domain containing 16A): involved in, IBA
- TECPR1 (tectonin beta-propeller repeat containing 1): involved in, IMP PMID:22342342
- TBC1D25 (TBC1 domain family member 25): involved in, IMP PMID:21383079; IBA
- CLN3 (CLN3 lysosomal/endosomal transmembrane protein, battenin): involved in, ISS; IEA
- ATG5 (autophagy related 5): involved in, IMP PMID:22342342

Complexes and other annotated entities (1):
- ATG5-ATG12-TECPR1 complex: involved in, IMP PMID:22342342

Further genes annotated to more specific terms (11):
ADRB2, CALCOCO2, FYCO1, IRGM, PHF23, RUBCN, SMCR8, TMEM39A, TOM1, UBQLN4, UVRAG

Identifier: GO:1901096
Synonyms: regulation of autophagic vacuole fusion; regulation of autophagosome fusion
Parent terms: is a regulation of macroautophagy; is a regulation of organelle organization; is a regulation of protein-containing complex disassembly
Regulates: regulates autophagosome maturation
Child terms with annotated genes: negative regulation of autophagosome maturation (5); positive regulation of autophagosome maturation (7)
